Organism: Homo sapiens
Source: miEAA, miRTarBase mature

microRNAs (122):
hsa-let-7b-5p, hsa-miR-1224-3p, hsa-miR-1229-3p, hsa-miR-125a-3p, hsa-miR-1260a, hsa-miR-1260b, hsa-miR-1289, hsa-miR-129-5p, hsa-miR-1295b-3p, hsa-miR-1304-3p, hsa-miR-1343-3p, hsa-miR-143-3p, hsa-miR-155-5p, hsa-miR-1827, hsa-miR-185-3p, hsa-miR-1910-3p, hsa-miR-203b-3p, hsa-miR-2276-3p, hsa-miR-2681-5p, hsa-miR-30a-5p, hsa-miR-3135b, hsa-miR-3149, hsa-miR-3156-3p, hsa-miR-3157-5p, hsa-miR-3194-3p,
hsa-miR-3198, hsa-miR-3612, hsa-miR-3652, hsa-miR-3675-5p, hsa-miR-3680-5p, hsa-miR-374c-5p, hsa-miR-375-3p, hsa-miR-376c-3p, hsa-miR-377-3p, hsa-miR-378a-5p, hsa-miR-378g, hsa-miR-3934-5p, hsa-miR-3941, hsa-miR-3942-3p, hsa-miR-4267, hsa-miR-4283, hsa-miR-4284, hsa-miR-4294, hsa-miR-4301, hsa-miR-4309, hsa-miR-4430, hsa-miR-4437, hsa-miR-4476, hsa-miR-4486, hsa-miR-4489,
hsa-miR-4506, hsa-miR-4534, hsa-miR-4537, hsa-miR-455-3p, hsa-miR-4635, hsa-miR-4639-3p, hsa-miR-4649-5p, hsa-miR-466, hsa-miR-4672, hsa-miR-4674, hsa-miR-4680-5p, hsa-miR-4695-5p, hsa-miR-4708-5p, hsa-miR-4715-3p, hsa-miR-4722-3p, hsa-miR-4731-3p, hsa-miR-4756-3p, hsa-miR-4763-5p, hsa-miR-4770, hsa-miR-4783-3p, hsa-miR-4793-3p, hsa-miR-4801, hsa-miR-508-5p, hsa-miR-5186, hsa-miR-532-3p,
hsa-miR-5580-5p, hsa-miR-569, hsa-miR-6088, hsa-miR-630, hsa-miR-640, hsa-miR-6499-3p, hsa-miR-650, hsa-miR-6511a-3p, hsa-miR-6511a-5p, hsa-miR-6511b-3p, hsa-miR-6512-3p, hsa-miR-6516-5p, hsa-miR-655-3p, hsa-miR-661, hsa-miR-665, hsa-miR-6720-3p, hsa-miR-6720-5p, hsa-miR-6727-3p, hsa-miR-6729-5p, hsa-miR-6742-3p, hsa-miR-6743-3p, hsa-miR-6749-3p, hsa-miR-6783-3p, hsa-miR-6784-3p, hsa-miR-6790-3p,
hsa-miR-6791-3p, hsa-miR-6794-3p, hsa-miR-6796-3p, hsa-miR-6821-3p, hsa-miR-6828-5p, hsa-miR-6829-3p, hsa-miR-6832-3p, hsa-miR-6836-3p, hsa-miR-6840-3p, hsa-miR-6849-3p, hsa-miR-6852-5p, hsa-miR-6862-3p, hsa-miR-6876-5p, hsa-miR-6890-3p, hsa-miR-7110-3p, hsa-miR-7151-5p, hsa-miR-764, hsa-miR-766-3p, hsa-miR-7703, hsa-miR-8055, hsa-miR-8082, hsa-miR-939-3p

microRNA set: TIMM8A
